Compounds and their targets, Probes & Drugs
Organism: Homo sapiens
Each line gives the genes, then the name.

MDM2 (biochemical pActivity 7.07; cellular pActivity 5.07) -> PD146410
MDM2 (biochemical pActivity 7.08); TP53 (biochemical pActivity 7.08) -> PD147521
MDM2 (biochemical pActivity 7.0; cellular pActivity 6.5) -> PD173294
MDM2 (biochemical pActivity 7.1); TP53 (biochemical pActivity 7.1) -> PD144776
MDM2 (biochemical pActivity 7.1); TP53 (biochemical pActivity 7.1) -> PD144869
MDM2 (biochemical pActivity 7.16); HDAC1 (biochemical pActivity 5.38) -> PD134280
MDM2 (biochemical pActivity 7.21) -> MI-773
MDM2 (biochemical pActivity 7.24) -> PD144746
MDM2 (biochemical pActivity 7.24); HDAC1 (biochemical pActivity 5.01) -> PD134281
MDM2 (biochemical pActivity 7.28) -> PD144469
MDM2 (biochemical pActivity 7.34) -> PD144457
MDM2 (biochemical pActivity 7.34); TP53 (biochemical pActivity 7.34) -> PD146837
MDM2 (biochemical pActivity 7.36); TP53 (biochemical pActivity 7.36) -> PD144871
MDM2 (biochemical pActivity 7.37); TP53 (biochemical pActivity 7.37) -> PD145562
MDM2 (biochemical pActivity 7.4) -> RO5353
MDM2 (biochemical pActivity 7.4); CYP3A4 (biochemical pActivity 5.68) -> PD006213
MDM2 (biochemical pActivity 7.4); TP53 (biochemical pActivity 7.4) -> PD144783
MDM2 (biochemical pActivity 7.47; cellular pActivity 5.11); TP53 (biochemical pActivity 6.95) -> PD144937
MDM2 (biochemical pActivity 7.48) -> PD144455
MDM2 (biochemical pActivity 7.48) -> PD144747
MDM2 (biochemical pActivity 7.52) -> PD144467
MDM2 (biochemical pActivity 7.54) -> SAR-405838
MDM2 (biochemical pActivity 7.58) -> PD144459
MDM2 (biochemical pActivity 7.6) -> PD146335
MDM2 (biochemical pActivity 7.62); TP53 (biochemical pActivity 7.62); CYP3A4 (biochemical pActivity 5.46) -> PD007327
MDM2 (biochemical pActivity 7.63) -> MI-219
MDM2 (biochemical pActivity 7.64) -> PD144463
MDM2 (biochemical pActivity 7.66) -> PD144461
MDM2 (biochemical pActivity 7.71); CYP3A4 (biochemical pActivity 5.12) -> PD052871
MDM2 (biochemical pActivity 7.75) -> PD100819
MDM2 (biochemical pActivity 7.75); TP53 (biochemical pActivity 7.75) -> PD147306
MDM2 (biochemical pActivity 7.75); TP53 (biochemical pActivity 7.75) -> PD147724
MDM2 (biochemical pActivity 7.77) -> RO2468
MDM2 (biochemical pActivity 7.77); TP53 (biochemical pActivity 7.77) -> RO-5963
MDM2 (biochemical pActivity 7.78); TP53 (biochemical pActivity 7.78) -> PD144777
MDM2 (biochemical pActivity 7.82); MDM4 (biochemical pActivity 5.01) -> PD134283
MDM2 (biochemical pActivity 7.83); TP53 (biochemical pActivity 7.83) -> PD144781
MDM2 (biochemical pActivity 7.87); TP53 (biochemical pActivity 7.87) -> PD145464
MDM2 (biochemical pActivity 7.98) -> SAR405838
MDM2 (biochemical pActivity 7.98); TP53 (biochemical pActivity 7.98) -> PD144779
